Organism: Homo sapiens
Source: Harmonizome dataset GO Molecular Function Annotations 2025
Set type: molecular function
Association: gene-molecular function associations from curated gene annotations
Measurement: association by literature curation

Genes (7):
GUCA1ANB-GUCA1A, GUCA1B, GUCA1C, GUCA2A, GUCA2B, NCS1, RCVRN

Set: guanylate cyclase activator activity
Increases the activity of guanylate cyclase. (Gene Ontology, GO_0030250)
Link: http://amigo.geneontology.org/amigo/term/GO:0030250
